PMC6961210-mmc4.xlsx-Uterus DOWN-Ensembl Gene ID
Homo sapiens, Enrichr library Rummagene signatures

Study: PMC6961210
Set type: gene sets mined from supplementary tables of open-access papers
Resource: https://rummagene.com/

Labelled down (660):
ABCC1, ABCC8, ABHD16A, ABI3BP, ABTB1, ACAP1, ACBD4, ACOX3, ACP2, ACP6, ACTA2, ADAM33, ADAMTS1, ADAMTS12, ADAMTS2, ADAMTS5, ADAMTS7, ADAMTSL1, ADGRA2, ADGRD1, ADGRE2, ADGRE5, ADRA2C, AEBP1, AFAP1L1,
AIF1, AKNA, AKT1S1, ALDH3B1, ALG1, ALG1L2, ALKBH6, ALOX12, ALX4, AMDHD2, AMOTL2, ANGPT1, ANGPTL7, ANKRD65, ANTKMT, ANTXR1, ANXA13, APOBR, ARFRP1, ARHGAP4, ARHGAP45, ARHGAP9, ARHGDIB, ARHGEF1, ARHGEF2,
ARID3A, ARSJ, ASAP3, ASB6, ATOH8, ATP2A3, B3GALT4, B4GALT7, BBC3, BDKRB1, BET1L, BGN, BLOC1S4, BMPER, BOC, BTBD19, BTC, C1QTNF3, C1QTNF7, C1R, C1S, C2CD4B, CA2, CA3, CACFD1,
CALD1, CALHM2, CALHM5, CAPN5, CARD19, CARD9, CARMIL2, CARS2, CBFA2T3, CBX8, CCBE1, CCDC102A, CCDC142, CCDC71, CCDC80, CCDC88B, CCDC97, CCL26, CCN4, CCR10, CD248, CD300A, CD34, CD37, CD52,
CD69, CD72, CDC14B, CDC14C, CDC42EP2, CDC42EP3, CDC42EP5, CDON, CDPF1, CEACAM3, CEACAM4, CEMIP, CFAP119, CHIC2, CHPT1, CHST11, CHST14, CIAO3, CIDEB, CIITA, CITED2, CLCF1, CLMP, CMTM7, CNPY3,
COL13A1, COL14A1, COL15A1, COL16A1, COL1A2, COL22A1, COL23A1, COL27A1, COL3A1, COL4A4, COL4A6, COL5A2, COL6A1, COL6A2, COL6A3, COL8A2, COLEC12, COPZ2, CORO1A, CORO1B, CORO2A, CORO7, COTL1, CPA3, CPXM1,
CPZ, CREB3L4, CRTC2, CSNK1D, CSPG4, CSRNP1, CST7, CTDNEP1, CTF1, CTHRC1, CTSK, CTSW, CTU2, CXCR4, CYBA, CYGB, CYP4X1, CYSRT1, CYTH3, CYTL1, DALRD3, DBP, DCAF15, DCHS1, DDAH2,
DDR2, DDX51, DENND2A, DENND2B, DIPK1B, DISP1, DOK2, DOK3, DRAM1, DSTN, DUSP2, DYNLT4, DYNLT5, EDN3, EFEMP1, EFEMP2, EGLN2, EGR1, EID2, ELAC1, ELF4, ELN, EMILIN1, EMP3, EMX2,
ENDOU, EPHA2, EPHB3, ERBB3, ERG, ERICH4, EVA1A, F2RL2, FAM20C, FAM229A, FAM53A, FAM78A, FANK1, FAP, FBLIM1, FBLN1, FBLN5, FBN1, FCGRT, FCHO1, FERMT3, FES, FGD1, FGD5, FGF10,
FGF7, FHOD1, FKBP11, FMNL1, FOSL1, FOXL1, FOXP2, FRAT1, FREM1, FRMD4A, FSTL1, FUT2, FUT2BP, FXYD5, FZD2, GABARAP, GADD45B, GAL3ST4, GALNT4, GAS1, GATA5, GLI2, GLIS2, GLIS3, GLT8D2,
GMFG, GMIP, GNAI2, GPBAR1, GPN2, GPR161, GPSM3, GPX7, GREM1, GRK2, GRK6, GSTM1, GSTM5, GSTO2, HBA1, HBA2, HCST, HDDC3, HEPH, HERPUD2, HIC1, HMCN2, HOXA3, HOXB5, HOXB6,
HOXD3, HSD17B11, HUNK, HYAL3, ICOSLG, ID1, ID3, IER5, IER5L, IFFO1, IFT20, IGFBP2, IGFBP6, IHH, IKZF4, IL15RA, IL20RA, IL2RG, INKA1, INPP5D, IRAG1, IRF2BP1, IRS1, ITGA10, ITGA11,
ITGA9, ITGBL1, ITM2A, JAK3, JDP2, JUNB, JUND, KANK2, KANK3, KAT5, KCNK5, KCNMB1, KCNMB2, KCTD15, KDELR3, KDM4D, KDM4E, KDM4F, KIAA1614, KIF7, KLF2, L3HYPDH, LAPTM5, LASP1, LAT2,
LAYN, LEMD2, LENG1, LGR6, LIF, LIMD2, LMO2, LMOD1, LNP1, LPAR2, LRCH4, LRFN1, LRMDA, LRRC14, LRRC34, LRRK1, LRRN4CL, LSP1, LTB, LTBP1, LTBP2, LUM, LYL1, LZTR1, MAFF,
MAFK, MAMDC2, MAMDC4, MAN2A2, MAP3K11, MAP3K12, MAP4K2, MAPK7, MBOAT7, MEDAG, MEGF6, MFAP2, MFGE8, MFNG, MGARP, MGAT2, MIDN, MMP11, MMP2, MNMIP1, MOXD1, MPI, MRGPRF, MRPL38, MRTFA,
MSLN, MSRB3, MXD3, MXRA8, MYADM, MYD88, MYH11, MYL11, MYL6B, MYL9, MYLK, MYO1G, MYO7B, MYOC, N4BP3, NAA80, NADSYN1, NAGLU, NAPSA, NCF4, NDUFAF3, NFATC4, NFKBID, NGF, NID1,
NPR2, NR2C2AP, NRROS, NSUN4, NT5C, NUCB2, NUDT17, NUMBL, OAF, OLFML2B, OLFML3, ORAI2, OSBPL5, OSCAR, OSGIN1, PACS1, PAMR1, PAPPA2, PARD3B, PARVA, PARVG, PBLD, PCDH12, PCDHB7, PCDHGA2,
PCOLCE, PCSK5, PCSK7, PDCD1LG2, PDF, PDIA5, PDLIM2, PDLIM7, PDPR, PEAR1, PGC, PHGR1, PHLDA1, PHYHD1, PIH1D2, PIK3R5, PIM3, PKD2, PKDCC, PLCB2, PLCD3, POC1B-GALNT4, POFUT4, POLM, PPFIBP2,
PPM1F, PPP1R18, PRAM1, PRDM11, PRDM6, PRIMA1, PRKD2, PRKG1, PRMT6, PRR22, PRR7, PRRT3, PRRX1, PRSS12, PRSS27, PSMB10, PTGER1, PTGER2, PTGFR, PTGIR, PTGIS, PTK2B, PTPN7, PTPRCAP, PUSL1,
PXDC1, QSOX1, QTGAL, RAB17, RAB37, RAC2, RAI14, RARA, RASAL3, RASGRP2, RASGRP4, RASL11A, RASL12, RASSF9, RECK, RELT, REM1, REM2, RENBP, RETN, RFLNB, RGS14, RGS19, RGS3, RHCG,
RHOG, RILPL2, RIN3, RNF167, RNF215, RPS6KA2, RPS9, RUNX3, S100A4, S1PR3, S1PR4, SAMD11, SAMD5, SBSPON, SCAMP4, SCARF2, SCN7A, SCUBE3, SEC24D, SEMA5A, SERPINB1, SERTAD2, SERTAD4, SFRP1, SFTPD,
SH3BGRL3, SH3BP4, SH3PXD2B, SHB, SHF, SHKBP1, SIGLEC10, SIGLEC11, SIGLEC16, SIPA1, SLC12A9, SLC16A11, SLC16A13, SLC18A2, SLC27A3, SLC35A2, SLC35B2, SLC39A13, SLC39A3, SLC44A3, SLC46A1, SLC49A3, SLC4A11, SMTN, SMUG1,
SNAI2, SNX22, SNX32, SNX33, SPATA2L, SPI1, SPNS1, SPOCD1, SQSTM1, SRC, SSC5D, ST3GAL2, ST6GALNAC1, STC2, STON1, STON1-GTF2A1L, SYCE2, SYDE1, TACR2, TAF10, TAF6L, TAGLN, TAGLN2, TBC1D10C, TBC1D2,
TBC1D25, TBX6, TCF15, TEAD3, TEDC1, TGFB1, TGFB1I1, TGIF1, THBS2, THPO, THSD1, TIGD5, TIMP2, TLCD2, TLN1, TMC6, TMC8, TMCO6, TMED1, TMEM102, TMEM121, TMEM150A, TMEM158, TMEM17, TMEM200B,
TMEM44, TMEM47, TNFRSF11B, TNRC18, TOB1, TPBG, TPM2, TPRN, TPSG1, TRERF1, TRH, TRNP1, TRPC6, TSC1, TSC22D3, TSPAN2, TSPAN32, TWIST1, TWIST2, TWSG1, TYK2, TYROBP, UAP1L1, UBALD1, UCN2,
UNC5CL, UQCR11, VGLL3, VPS37B, VSIG10L, VSIR, VWCE, WAS, WASF2, WBP1, WDR24, WIF1, WTIP, XPNPEP2, ZBTB45, ZC2HC1C, ZDHHC1, ZDHHC11, ZDHHC11B, ZFP2, ZFP36, ZFP36L2, ZFTA, ZMIZ1, ZNF112,
ZNF274, ZNF521, ZNF579, ZNF580, ZNF687, ZNF696, ZNF771, ZNF784, ZNRF1, ZYX
